# amyotrophic lateral sclerosis type 15

Organism: Homo sapiens
Source: Rat Genome Database disease ontology annotations
Evidence codes: IAGP association of genotype and phenotype

An amyotrophic lateral sclerosis that has material basis in mutation in the UBQLN2 gene on chromosome X.

Genes annotated directly (1):
- UBQLN2 (ubiquilin 2): IAGP from ClinVar; IAGP from OMIM; IAGP from ClinVar PMID:19377476; 7 more

Identifier: DOID:0060206
Synonyms: ALS15; amyotrophic lateral sclerosis 15; amyotrophic lateral sclerosis 15, with or without frontotemporal dementia; UBQLN2-RELATED DISORDER
Parent terms: is a amyotrophic lateral sclerosis; is a frontotemporal dementia
